# MKNK2 (MAPK interacting serine/threonine kinase 2)

Organism: Homo sapiens
Source: KEA3, PIPs library
Content: binding partners predicted by PIPs

Interacting proteins (9):
CD3E, CD3G, DUSP1, DUSP16, DUSP2, DUSP4, DUSP6, TXK, ZAP70
